# trichoid sensillum of antennal segment 3

Organism: Drosophila melanogaster
Source: Alliance of Genome Resources curated wild-type expression

Olfactory sensillum of antennal segment 3 whose external sensory part is a sharply pointed hair arising from a conspicuous cylindrical base. The walls of the hair are perforated by irregularly distributed pores connecting to a lymph filled lumen containing 1-3 ORN dendrites, unbranched except occasionally near the hair tip.

Genes expressed here (13):
- Obp83b (Odorant-binding protein 83b): (adult stage, RNA in situ) PMID:27845621; (adult stage, transcript expression) PMID:8206941
- Obp19d (Odorant-binding protein 19d): (adult stage, RNA in situ) PMID:7545907
- Osi8 (Osiris 8): (adult stage, RNA in situ) PMID:36217142
- Obp69a (Odorant-binding protein 69a): (adult stage, RNA in situ) PMID:27845621; (adult stage, RNA in situ) PMID:7545907
- Orco (Odorant receptor co-receptor): (adult stage, RNA in situ) PMID:19135896
- ATP8B (ATPase 8B): (adult stage, immunohistochemistry) PMID:24651716
- pros (prospero): (adult stage, in situ reporter) PMID:9592110
- Or47b (Odorant receptor 47b): (adult stage, in situ reporter) PMID:20551440
- Obp84a (Odorant-binding protein 84a): (adult stage, RNA in situ) PMID:7545907
- lz (lozenge): (pupal stage P7, in situ reporter) PMID:14706701
- eys (eyes shut): (adult stage, immunohistochemistry) PMID:19135896; (adult stage, immunohistochemistry) PMID:21964331; 1 more
- lush (lush): (adult stage, RNA in situ) PMID:27845621
- Obp83a (Odorant-binding protein 83a): (adult stage, RNA in situ) PMID:7545907; (adult stage, RNA in situ) PMID:27845621; 1 more

Further genes annotated to more specific terms (4):
- Or65a (Odorant receptor 65a)
- Alh (Alhambra)
- Or88a (Odorant receptor 88a)
- Or67d (Odorant receptor 67d)

Identifier: FBbt:00004173
Synonyms: sensillum trichodeum of antennal segment 3
Parent terms: is a antennal segment 3 sense organ; is a olfactory sensory organ; is a trichoid sensillum; is a adult antennal sensillum
Child terms with annotated genes: antennal trichoid sensillum at4 (7); antennal trichoid sensillum at1 (5)
